GO term: nuclear aryl hydrocarbon receptor complex
Species: Bos taurus
Database: Gene Ontology annotations
Description: An aryl hydrocarbon receptor (AhR) complex found in the nucleus; ; consists of ligand-bound AhR and the aryl hydrocarbon receptor nuclear translocator (ARNT).
Identifier: GO:0034753
Synonyms: nuclear AhR complex; nuclear AHRC
Parent terms: is a aryl hydrocarbon receptor complex; is a nuclear protein-containing complex
Aspect: cellular component
Evidence codes: ISS sequence or structural similarity

Genes annotated directly (1):
- ARNT (aryl hydrocarbon receptor nuclear translocator): is active in, ISS
